Organism: Canis lupus familiaris
Source: Gene Ontology annotations
Aspect: molecular function
Evidence codes: IBA biological aspect of ancestor; IEA electronic annotation

Genes annotated directly (3):
- CD1D (CD1d molecule): enables, IBA; IEA
- CD1B (CD1b molecule): enables, IEA
- CD1A8 (CD1a8 protein): enables, IEA

GO term: endogenous lipid antigen binding
Binding to an endogenous cellular lipid antigen.
Identifier: GO:0030883
Parent terms: is a lipid antigen binding
